plasma membrane tubulation
Sus scrofa, Gene Ontology annotations

A membrane tubulation process occurring in a plasma membrane.

Identifier: GO:0097320
Parent terms: is a plasma membrane organization
Aspect: biological process
Evidence codes: IBA biological aspect of ancestor; IEA electronic annotation

Genes annotated directly (3):
- BIN3 (bridging integrator 3): involved in, IBA
- PACSIN2 (protein kinase C and casein kinase substrate in neurons 2): involved in, IEA; IBA
- SNX18 (sorting nexin 18): involved in, IBA

Genes annotated directly: involved in, IEA (5):
- CAVIN2 (caveolae associated protein 2)
- CHMP4A (charged multivesicular body protein 4A)
- EHD2 (EH domain containing 2)
- MICALL1 (MICAL like 1)
- WHAMM (WASP homolog associated with actin, golgi membranes and microtubules)

Genes annotated directly: involved in, IBA; IEA (5):
SNX33, PACSIN1, BIN2, PACSIN3, SNX9
